protein insertion into ER membrane
Candidozyma auris, Gene Ontology annotations

The process that results in incorporation of a protein into an endoplasmic reticulum (ER) membrane. It depends on specific topogenic sequences of amino acids that ensure that a protein acquires the proper orientation during its insertion into the ER membrane.

Identifier: GO:0045048
Synonyms: integral ER membrane protein localization; integral ER membrane protein positioning; localization of protein in ER membrane; positioning of protein in ER membrane; protein insertion into endoplasmic reticulum membrane; protein-endoplasmic reticulum insertion
Parent terms: is a protein insertion into membrane; part of endoplasmic reticulum organization; part of protein localization to organelle
Aspect: biological process
Evidence codes: IEA electronic annotation

Genes annotated directly (2):
- B9J08_002553: acts upstream of or within, IEA
- B9J08_005400: acts upstream of or within, IEA
